Gene list: dysmenorrhea
Species: Homo sapiens
Database: Harmonizome dataset GeneRIF Biological Term Annotations
Description: Pain during menstruation that interferes with daily activities. (Human Phenotype Ontology, HP_0100607)
Set type: biological term
Association: gene-biological term associations from literature-supported statements describing functions of genes
Measurement: association by literature curation

Genes (20):
AVPR1A CAV1 CCL5 CCR1 CYP1A1 DNMT3B ESR1 GSTM1 GSTP1 GSTT1 IL1RN MEFV MUC16 NOS3 NTRK2 OXTR PNOC PTGS2 TGFB1 TRPV1
